Organism: Homo sapiens
Source: ChEA3 tissue library, osteoblast
Content: genes co-expressed with the factor in samples of this tissue

Co-expressed genes (300):
B3GNT9, SDF4, CRTC1, OSBPL5, EFS, ARID3A, TOB2, SBNO2, FTH1P3, TNRC18, MAU2, TBKBP1, PITX1, TNFSF13B, GPR153, CSF1, HOXA11, TMEM79, NYNRIN, LDB1, ALDH3B1, SIX5, APBB1IP, GAA, CTF1,
TMEM259, SLC26A6, SHOX2, SLC16A5, ACVRL1, HOXC11, AC234582.2, DKK1, TPBG, GJD3, WASH7P, CEBPB, SAFB2, FBLN5, RP11-231C18.3, PIK3R1, SRPX, COL7A1, RUSF1, GNPTG, CCDC71L, SLC22A17, RPL36A-HNRNPH2, FBXL12, HOXD10,
SALL1, OAF, BICRA, HOXD9, OBSL1, ATP13A1, SERPING1, CHKB-CPT1B, TCEA3, HLA-H, PSG9, IRF2BPL, ZDHHC8, SERPINH1P1, RGL3, GRIA1, STEAP2, FTH1P4, TSPAN4, ADM, IRX2-DT, VASN, TBX3, LZTS2, SERINC2,
CBX7, HOXA10, SNX19P2, MAN2B1, PISD, TSHZ1, H6PD, SOX12, CHRM2, USF2, JUNB, TMEM129, KDM6B, C1RL, CLDN7, EDNRB, TMEM94, AEBP1, PNMA8B, TBX2, SLC26A11, GRN, GRINA, NUCB1, IFITM2,
ADGRA2, PLXNB2, STAT6, ABCC3, BTBD2, STRA6, SYPL2, GPX1P2, LPIN3, PAQR7, ZC3H4, BCRP1, TNFSF12, CD248, SOCS1, PPP1R9B, TMEM140, ADCY3, HDAC7, CEBPD, TBX4, FOXF1, UNKL, TWIST2, CABIN1,
EVA1C, CTD-2021A8.2, TRANK1, FAM86HP, SUCLA2P1, AVIL, COL27A1, PLXND1, BRD1, SLC2A10, GRAMD4, TTC7A, CAPN3, SIN3B, TBX5, EEF1A1P10, TSC22D4, PPARG, CAT, FOXF2, OLFM4, MRC2, ZFP36, TLE1, FBLN1,
F10, CFD, CTD-2021A8.3, ISL2, ADCY4, PIP5K1C, ACKR4, RP11-958N24.1, PTPRN2, RGCC, ZNF865, DPP7, EEF1A1P4, BCL6, CIDEB, PNPLA6, TCIRG1, CNOT12, DPT, IRAK3, GRAMD1A, ARAP1, CCDC102A, ZBTB22, HOXD11,
MAP3K12, RP11-78F17.3, TCIM, EEF1A1P12, MGAT1, RAB3D, UCN, CBARP, IRS1, MRI1, MIDN, ENGASE, MYPOP, GLDN, FTH1P10, POM121L1P, ADAM33, S1PR2, XPC, PSG4, UPF1, TNFRSF1A, P2RY11, NUS1P1, ZBTB7B,
CFAP126, ELL2, HSBP1L1, SLC12A7, PTK2B, CTSA, CTD-2545G14.7, FKRP, POM121L3P, POM121L9P, PHF21A, ZFP36L1, ZNF497, CDIPT, ARHGEF25, FGFR1, SLC66A2, NISCH, ITPKC, SH3BP2, SOD3, CPXM2, GGT7, AP000347.4, RPL3P2,
ELL, TAPBP, TNFAIP2, CNN2P1, ZBTB16, ANG, NDN, TRPV4, HOXD12, ZNF746, FAM86B1, SVEP1, UNC93B2, ANO4, MEIS1, DAB1, GAK, FTH1P21, MTND4P12, MST1P2, C1R, RAB11FIP3, TRIM56, FAM20C, GIGYF1,
WASH2P, AKAP17A, RP13-88F20.1, UBXN6, MOB3C, AC069368.3, OBSCN, HCG4P11, MAMDC4, KHNYN, EDA2R, PCGF1, AMPD2, ORAI3, MASP1, ATG16L2, RP1-4G17.5, WNT2, MIB2, AGAP3, S1PR3, FHIP2B, ECE1, ZSWIM8, ALDH1A1,
MEGF8, PLEKHH3, RP11-1035H13.3, PLA2G6, MXRA8, NFATC4, SYNGAP1, GDPD5, FTH1P23, PRR12, CYP19A1, MAML3, BCL9L, APOD, MAGEC2, ACVR1B, JAK3, EEF1GP1, AC018738.2, SLC35E2B, SLC75A1, MLLT1, NUMA1, CDC20P1, PLEKHA6

Transcription factor: ZBTB7A (zinc finger and BTB domain containing 7A)
